Organism: Homo sapiens
Source: Probes & Drugs

Targets (4):
- PTGER2 (prostaglandin E receptor 2): biochemical pActivity 5.07
- PTGER1 (prostaglandin E receptor 1): biochemical pActivity 5.02
- PTGER3 (prostaglandin E receptor 3): biochemical pActivity 7.74
- PTGER4 (prostaglandin E receptor 4): biochemical pActivity 5.89

Compound: CHEMBL220802
